# splicing factor binding (GO:1990935)

Organism: Mus musculus
Source: miEAA, GO Annotations indirect mature

microRNAs (4):
- mmu-miR-1197-3p
- mmu-miR-136-5p
- mmu-miR-181a-5p
- mmu-miR-425-5p
